Disease: autosomal recessive nonsyndromic deafness 108
Species: Rattus norvegicus
Database: Rat Genome Database disease ontology annotations
Description: An autosomal recessive nonsyndromic deafness that has material basis in homozygous mutation in the ROR1 gene on chromosome 1p31.
Identifier: DOID:0080263
Synonyms: autosomal recessive deafness 108; DFNB108; HEARING LOSS, AUTOSOMAL RECESSIVE 108; ROR1-RELATED CONDITION
Parent terms: is a autosomal recessive nonsyndromic deafness
Evidence codes: ISO sequence orthology

Genes annotated directly (1):
- Ror1 (receptor tyrosine kinase-like orphan receptor 1): ISO from OMIM; ISO from ClinVar PMID:25741868
